Gene list: GOBP_SULFUR_COMPOUND_CATABOLIC_PROCESS
Species: Homo sapiens
Database: MSigDB 2026.2.Hs, GO biological process
Description: sulfur compound catabolic process
Exact source: GO:0044273

Members (40):
- ACAT1 (acetyl-CoA acetyltransferase 1)
- ACOT7 (acyl-CoA thioesterase 7)
- AGXT (alanine--glyoxylate aminotransferase)
- BLMH (bleomycin hydrolase)
- CBS (cystathionine beta-synthase)
- CDO1 (cysteine dioxygenase type 1)
- CHAC1 (ChaC glutathione specific gamma-glutamylcyclotransferase 1)
- CHAC2 (ChaC glutathione specific gamma-glutamylcyclotransferase 2)
- CNDP2 (carnosine dipeptidase 2)
- CSAD (cysteine sulfinic acid decarboxylase)
- DPEP1 (dipeptidase 1)
- DPEP2 (dipeptidase 2)
- DPEP3 (dipeptidase 3)
- ENSG00000274276
- FITM2 (fat storage inducing transmembrane protein 2)
- FMO1 (flavin containing dimethylaniline monoxygenase 1)
- GGT1 (gamma-glutamyltransferase 1)
- GGT2P (gamma-glutamyltransferase 2, pseudogene)
- GGT3P (gamma-glutamyltransferase 3 pseudogene)
- GGT5 (gamma-glutamyltransferase 5)
- GGT7 (gamma-glutamyltransferase 7)
- GGTLC1 (gamma-glutamyltransferase light chain 1)
- GGTLC2 (gamma-glutamyltransferase light chain 2)
- GGTLC3 (gamma-glutamyltransferase light chain family member 3)
- MAT1A (methionine adenosyltransferase 1A)
- MLYCD (malonyl-CoA decarboxylase)
- MMUT (methylmalonyl-CoA mutase)
- MPST (mercaptopyruvate sulfurtransferase)
- MTRR (5-methyltetrahydrofolate-homocysteine methyltransferase reductase)
- NME1 (NME/NM23 nucleoside diphosphate kinase 1)
- NUDT19 (nudix hydrolase 19)
- NUDT7 (nudix hydrolase 7)
- NUDT8 (nudix hydrolase 8)
- OPLAH (5-oxoprolinase, ATP-hydrolysing)
- SUCLA2 (succinate-CoA ligase ADP-forming subunit beta)
- SUCLG1 (succinate-CoA ligase GDP/ADP-forming subunit alpha)
- SUCLG2 (succinate-CoA ligase GDP-forming subunit beta)
- TST (thiosulfate sulfurtransferase)
- TXN2 (thioredoxin 2)
- VNN1 (vanin 1)
